Relations of Homo sapiens PAM in curated interaction databases, through Pathway Commons

PAM interacts with ADAMTS12 (BioGRID) [PMID 33961781]; ADPGK (BioGRID) [PMID 33961781]; ART3 (BioGRID) [PMID 26186194, 28514442, 33961781]; B3GNT2 (IntAct/BioGRID) [PMID 26186194, 28514442, 33961781]; BTNL2 (BioGRID) [PMID 33961781]; C1QTNF7 (BioGRID) [PMID 33961781]; CALM1 (BioGRID) [PMID 15840729]; CALM2 (BioGRID) [PMID 15840729]; CALM3 (BioGRID) [PMID 15840729]; CBLN4 (BioGRID) [PMID 33961781]; CCL3 (BioGRID) [PMID 33961781]; CEACAM8 (BioGRID) [PMID 33961781]; CFC1 (BioGRID) [PMID 33961781]; CLEC12B (BioGRID) [PMID 33961781]; DEDD (IntAct) [PMID 20195357]; DISC1 (IntAct) [PMID 31413325]; DKKL1 (IntAct/BioGRID) [PMID 28514442, 33961781]; DPEP2 (BioGRID) [PMID 26186194]; FXYD1 (HPRD) [PMID 18052119]; GAA (IntAct/BioGRID) [PMID 28514442, 33961781]; GLP1R (BioGRID) [PMID 26272612]; HS2ST1 (BioGRID) [PMID 33961781]; IDS (BioGRID) [PMID 26186194, 33961781]; IL5RA (BioGRID) [PMID 33961781]; KALRN (BioGRID/HPRD) [PMID 9139723].
PAM interacts with KLK15 (BioGRID) [PMID 33961781]; KLRC1 (BioGRID) [PMID 33961781]; LILRB4 (BioGRID) [PMID 33961781]; MBP (BioGRID) [PMID 22968126]; PDGFRA (BioGRID) [PMID 33961781]; POMC (HPRD) [PMID 18052119]; PRG2 (BioGRID) [PMID 33961781]; PRKAR1A (IntAct) [PMID 20195357]; PRKCA (HPRD) [PMID 8530412]; PTCH1 (IntAct/BioGRID) [PMID 26186194, 28514442, 33961781]; RALB (IntAct/BioGRID) [PMID 28514442, 33961781]; RASSF9 (BioGRID/HPRD) [PMID 9837933]; SCGB2A2 (BioGRID) [PMID 33961781]; SERPINA6 (IntAct/BioGRID) [PMID 26186194, 28514442, 33961781]; SFTPC (BioGRID) [PMID 33961781]; ST14 (BioGRID) [PMID 33961781]; SUSD4 (BioGRID) [PMID 26186194]; TAFA2 (BioGRID) [PMID 33961781]; TAFAZZIN (IntAct/BioGRID) [PMID 26186194, 28514442, 33961781]; TGOLN2 (BioGRID) [PMID 35696571]; TMEM106A (BioGRID) [PMID 33961781]; TMEM25 (IntAct/BioGRID) [PMID 26186194, 28514442, 33961781]; TRAV20 (BioGRID) [PMID 33961781]; TRIM67 (BioGRID) [PMID 36215168]; TSC1 (BioGRID/HPRD) [PMID 14559897].
PAM interacts with TSC2 (BioGRID/HPRD) [PMID 14559897]; UBR2 (IntAct/BioGRID) [PMID 26186194, 28514442, 33961781]; UHMK1 (HPRD) [PMID 10574929]; USP11 (BioGRID) [PMID 29293652].